# flocculation: increased (Congo Red)

Organism: Saccharomyces cerevisiae S288C
Source: Saccharomyces Genome Database phenotype annotations

Genes whose perturbation gives this phenotype (1):
- HSP12 (lipid-binding protein HSP12): null, classical genetics PMID:18026214

Parent terms: is a flocculation: increased
